Methoprene BOSS
Homo sapiens, Enrichr library DSigDB

Set type: genes related to a drug: targets, kinase assay hits, perturbation signatures and literature links
Resource: http://tanlab.ucdenver.edu/DSigDB/DSigDBv1.0/

Genes (55):
RHO, PTK2B, CSF2, GNPTAB, JUP, VDR, IGLL3P, SLC6A8, INS, CD6, ITIH4, HPD, RUNX2, CASP3, VEGFA, TDP1, KRT6B, HBB, SULT1A3, DES, PLXNA2, ACKR5, CDKN2A, VIM, KRIT1,
REEP5, PRDX2, CDT1, UBL5, OPTN, NR1I2, GJA1, SERPINB2, APEX1, TP53, COX8C, NFE2L2, MPO, GCK, AURKB, ACOX2, CYREN, CAD, NR3C1, ATP8A2, TNFRSF10B, SLC25A20, GTF2A1L, ITGB2, SGSM3,
POTEF, KRT5, PLXNA3, IGLL2P, AHR
